Organism: Mus musculus
Source: miEAA, miRWalk GO mature

microRNAs (11):
mmu-miR-136-5p mmu-miR-149-5p mmu-miR-15a-5p mmu-miR-181a-5p mmu-miR-223-3p mmu-miR-24-3p mmu-miR-324-3p mmu-miR-340-5p mmu-miR-34b-5p mmu-miR-7b-5p mmu-miR-9-5p

microRNA set: GO0043984 histone h4 k16 acetylation
